Organism: Homo sapiens
Source: ChEA3 tissue library, adipose
Content: genes co-expressed with the factor in samples of this tissue

Co-expressed genes (300):
RP11-480I12.9, CTD-3105H18.18, PIGFP2, OR4K8P, PRPF38AP2, RP11-420K14.9, EIF1P3, IFITM5, HNRNPA1P4, ACTBP8, MYO3A, RP11-87C12.2, XXBAC-B562F10.11, FRG1EP, MAFA, VWA5B2, ANXA2P2, RP11-20I23.1, SNORC, TEKT3, CTD-3006G17.2, OR5BK1P, AHSP, PLPPR3, CH17-184J24.1,
ANKUB1, ZNF257, EPHA10, FTH1P10, KRT8P12, RP11-603J24.9, LRRTM2, PCDHB5, LILRA5, ASPHD2, SAMD5, PON3, KCNMB3, ZNF99, MYCL, RP11-561B11.2, TAF5, H4C9, RP4-791C19.1, TPRXL, RBM14-RBM4, RCOR2, LBX2, TOR1B, ESCO1,
BRD7P2, UBE2Q2P2, DTYMK, MXD3, CYB5R2, POC5, OLR1, MMAA, SLC18A2, RHEX, BLOC1S3, DNAJC2, HRNR, PEX39, OSBPL7, TRPV3, STAP2, FLT3LG, SPTBN4, SEPTIN1, MAP3K12, VPS26C, BCLAF3, RP11-47I22.4, ZBTB48,
SCNN1A, STIL, ZSWIM9, CDH12, AMT, RUBCNL, ZNF329, PYCARD, RNF121, TTC21A, PHACTR1, WDR89, SBK1, TICAM2, TMCC2, SLC10A5, PTRH2, ZFP62, PSMD9, RITA1, ARMH3, EIF3FP3, PITX2, STON2, COL4A6,
ZNF687, H2BC9, ERI2, CDC42P6, PDXP, KIAA1614, BSDC1, ZNF101, PKD1L1, IL17RA, FPR2, BBS9, ZNF559, TPD52, SLC16A10, ATG12, DISP2, SUFU, ZNF248, RNF25, SIRAL1, CPQ, DNAJC9, ACBD6, AC004386.4,
KLHL2, QSOX2, CCP110, SOX6, ETNK2, RFFL, RPP14, RIOK2, ABCC10, MOSPD1, ORMDL2, RSBN1L, CDYL, KRI1, SPPL2B, TMEM209, ZNF430, AOC4P, PGS1, RP11-307A17.2, IFT172, POPDC1, GMCL1, SLC18B1, NAIP,
NEK8, H4C16, RSAD1, PHF8, ST8SIA1, SLC37A3, PTH1R, TYW3, CYTH2, BRD9, TMC5, ZNF335, BTBD19, TTPAL, RBM27, PLAA, UBE2O, REC8, THTPA, ARIH2, OGFOD3, GNPDA2, PDZRN3, DBP, ZNF580,
NCAPG2, TANGO2, CPEB2, FGD6, MAST3, RCCD1, NOVA2, DNAJC4, DNAJC19, PCIF1, IHO1, FCMR, NBPF26, NRGN, ZDHHC16, MRPL55, GYG1, GTF2E2, MORC2, RGMA, RGS12, PDE3A, AGGF1, BBS2, CDC5L,
FAM120C, EIF1B, CNST, C12orf57, PCDHA4, RGS16, RP11-154D6.2, AFF2, CASP3, SMIM15, MTX3, NRBF2, MYO10, LEPROTL1, MBNL3, FHIP1B, NBPF11, CNIH4, MARK2, GTF2IP20, H2BC8, UHRF1, VPS8, CEP250, GSTM4,
PHB2, C3AR1, CLASRP, WDR13, DPM1, ANKZF1, ARHGAP25, H4C14, ZCCHC2, GOT1, BLOC1S2, RPS6KA3, PHF14, DYRK2, CENPC, FTH1P5, DCUN1D1, UFD1, SMC6, NADK2, RGP1, PGPEP1, SNRPG, SCD5, NOX4,
BIVM-ERCC5, H3C15, H3C14, GTPBP1, TLK2, MARCHF8, GTF3C3, HEXD, CADM1, PRAG1, PLAG1, VAC14, RPTOR, ANKRD36C, PITHD1, WWP2, CRKL, PLD1, FXR1, GGA1, NCK1, ZMYM2, IL23A, JADE2, NFATC2IP,
LATS1, MARF1, TMEM87B, MAU2, H2BC18, RPS6KA4, MAN1A2, TRMT44, SIRT1, FAF1, RPS23P8, COG8, ZNF445, MS4A6A, CTC1, TRAF3IP3, ITPRID2, SLC25A37, NUP58, NOP58, FAM229B, TAOK3, RP11-343C2.11, NSUN2, ATXN7L3

Transcription factor: ZNF80 (zinc finger protein 80)
